Organism: Candidozyma auris
Source: Gene Ontology annotations
Aspect: cellular component
Evidence codes: IEA electronic annotation

Genes annotated directly (1):
- CJI97_001737: part of, IEA

GO term: box H/ACA snoRNP complex
A box H/ACA small nucleolar ribonucleoprotein complex located in the nucleolus that catalyzes pseudouridylation of ribosomal RNA residues. The complex is composed of four different core proteins that assemble onto a H/ACA guide RNA scaffold that identifies specific uridines in rRNA for modification during ribosome synthesis.
Identifier: GO:0031429
Synonyms: box H/ACA small nucleolar ribonucleoprotein complex; box H/ACA snoRNP pseudouridylase complex
Parent terms: is a box H/ACA RNP complex; is a nuclear protein-containing complex; is a catalytic complex; part of nucleolus
